Relations of Homo sapiens AGT in curated interaction databases, through Pathway Commons

AGT interacts with ACE (BioGRID) [PMID 10969042, 15283675, 23056909]; ACE2 (IntAct/BioGRID/HPRD) [PMID 10969042, 15283675, 33774672]; AGTR1 (HPRD) [PMID 15930094]; AGTR2 (IntAct/HPRD) [PMID 8185599, 29967536]; ATP6AP2 (BioGRID) [PMID 20927107]; CANX (IntAct/BioGRID) [PMID 28514442, 33961781]; CIR1 (BioGRID) [PMID 33961781]; CMA1 (HPRD) [PMID 10899625]; CTSG (HPRD) [PMID 10899625]; DNPEP (HPRD) [PMID 12895663]; ECE1 (BioGRID) [PMID 18039931]; EIF2B4 (IntAct) [PMID 32814053]; ENPEP (HPRD) [PMID 1756856]; EWSR1 (IntAct/BioGRID/HPRD) [PMID 16189514]; EYA4 (IntAct) [PMID 18202720]; GRB2 (IntAct/BioGRID) [PMID 18230642, 18624398]; GSDMB (BioGRID) [PMID 21988832]; HNF1A (BIND) [PMID 14988562]; HNF4A (BIND) [PMID 14988562]; HSP90AA1 (BioGRID) [PMID 31273033]; HSPA5 (IntAct/BioGRID) [PMID 28514442, 33961781]; ITSN2 (BioGRID) [PMID 22558309]; KLK10 (BioGRID) [PMID 33961781]; KNG1 (HPRD) [PMID 11677365]; LNPEP (BioGRID) [PMID 11707427].
AGT interacts with MAS1 (HPRD) [PMID 12829792]; MEP1A (HPRD) [PMID 11278902]; MME (BioGRID) [PMID 15283675]; NDUFA3 (IntAct/BioGRID) [PMID 28514442, 33961781]; NME4 (IntAct) [PMID 32814053]; NPHP1 (IntAct) [PMID 32814053]; ONECUT1 (BIND) [PMID 14988562]; PHF11 (BioGRID) [PMID 33961781]; PRCP (HPRD) [PMID 28321]; PREP (HPRD) [PMID 12173]; PRG2 (HPRD) [PMID 7539791]; PRMT5 (IntAct) [PMID 32814053]; REN (IntAct/DIP/BioGRID) [PMID 12045255, 20927107]; RIPK4 (IntAct/BioGRID) [PMID 28514442, 33961781]; SLFN12 (IntAct) [PMID 32814053]; SNX12 (IntAct) [PMID 32814053]; SOX2 (BioGRID) [PMID 34732716]; TGOLN2 (IntAct/BioGRID) [PMID 32814053, 35696571]; TMEM185A (IntAct) [PMID 32814053]; TP53 (BioGRID) [PMID 22416758]; TRIM67 (BioGRID) [PMID 36215168]; UBE2U (BioGRID) [PMID 33961781]; VKORC1L1 (IntAct) [PMID 32814053].
AGT is in a complex with C3 (CORUM) [PMID 7539791]; PRG2 (CORUM) [PMID 7539791].